GO0005852 eukaryotic translation initiation factor 3 complex
Homo sapiens, miEAA, miRWalk GO mature

microRNAs (55):
hsa-miR-340-3p, hsa-miR-378a-5p, hsa-miR-92a-3p, hsa-miR-130b-5p, hsa-miR-106a-5p, hsa-let-7f-5p, hsa-let-7b-5p, hsa-miR-342-5p, hsa-miR-324-3p, hsa-miR-149-5p, hsa-miR-98-5p, hsa-miR-505-5p, hsa-miR-215-5p, hsa-let-7a-5p, hsa-miR-320a-3p, hsa-miR-186-5p, hsa-miR-421, hsa-let-7e-5p, hsa-miR-484, hsa-miR-99b-3p, hsa-miR-181b-5p, hsa-miR-1226-3p, hsa-miR-361-5p, hsa-miR-423-3p, hsa-miR-10b-5p,
hsa-miR-1303, hsa-miR-615-3p, hsa-miR-192-5p, hsa-miR-21-5p, hsa-miR-18a-3p, hsa-miR-425-5p, hsa-miR-106b-5p, hsa-miR-455-3p, hsa-miR-769-3p, hsa-miR-29a-3p, hsa-miR-629-3p, hsa-miR-124-3p, hsa-miR-193b-3p, hsa-miR-7-5p, hsa-let-7c-5p, hsa-miR-877-3p, hsa-miR-532-3p, hsa-miR-19b-3p, hsa-miR-320c, hsa-let-7c, hsa-miR-26b-5p, hsa-miR-222-3p, hsa-miR-181a-5p, hsa-miR-16-5p, hsa-miR-744-5p,
hsa-miR-99a-5p, hsa-miR-92b-3p, hsa-miR-191-5p, hsa-miR-155-5p, hsa-miR-151a-3p
